Organism: Homo sapiens
Source: Comparative Toxicogenomics Database

Marker or mechanism genes (60):
- ABCC2 (ATP binding cassette subfamily C member 2): PMID 33171190
- IL6 (interleukin 6): PMID 10716473
- LPL (lipoprotein lipase): PMID 10533957
- TNNI3 (troponin I3, cardiac type): PMID 17587482
- AGT (angiotensinogen): PMID 12145768, 40679082
- DMD (dystrophin): PMID 17440445, 18340010, 20675662
- MAPK14 (mitogen-activated protein kinase 14): PMID 10620750
- MT-CO1 (mitochondrially encoded cytochrome c oxidase I): PMID 14568902
- SCO2 (synthesis of cytochrome C oxidase 2): PMID 16326995
- ABCG2 (ATP binding cassette subfamily G member 2 (JR blood group)): PMID 33171190
- APP (amyloid beta precursor protein): PMID 29068127
- METTL14 (methyltransferase 14, N6-adenosine-methyltransferase non-catalytic subunit): PMID 34648132
- CYP2C9 (cytochrome P450 family 2 subfamily C member 9): PMID 16580879
- PRKCE (protein kinase C epsilon): PMID 15242976
- PPARD (peroxisome proliferator activated receptor delta): PMID 20075336
- BDKRB2 (bradykinin receptor B2): PMID 10614985
- NPPB (natriuretic peptide B): PMID 14745153, 16127512
- OLR1 (oxidized low density lipoprotein receptor 1): PMID 16055083
- SGCD (sarcoglycan delta): PMID 20675662, 25281567
- LEPR (leptin receptor): PMID 33345901
- EDN1 (endothelin 1): PMID 11589785
- STAT3 (signal transducer and activator of transcription 3): PMID 10618415, 24448315
- PRKAA2 (protein kinase AMP-activated catalytic subunit alpha 2): PMID 21037199
- IL4 (interleukin 4): PMID 7578376
- CS (citrate synthase): PMID 14568902
- IL1B (interleukin 1 beta): PMID 7979221
- ADRB2 (adrenoceptor beta 2): PMID 25193472
- NDUFS2 (NADH:ubiquinone oxidoreductase core subunit S2): PMID 14729820
- FASLG (Fas ligand): PMID 16324756, 17943461
- NDUFV2 (NADH:ubiquinone oxidoreductase core subunit V2): PMID 14729820
- EPG5 (ectopic P-granules 5 autophagy tethering factor): PMID 23222957
- ADCY5 (adenylate cyclase 5): PMID 18029912, 23536361
- TMEM70 (transmembrane protein 70): PMID 18953340
- SGCB (sarcoglycan beta): PMID 21037199
- ITGB1 (integrin subunit beta 1): PMID 18340010
- TP53 (tumor protein p53): PMID 31618665
- PDK2 (pyruvate dehydrogenase kinase 2): PMID 21037199
- FAS (Fas cell surface death receptor): PMID 10716473, 10920071, 17943461
- PPP1R1A (protein phosphatase 1 regulatory inhibitor subunit 1A): PMID 20071777
- TNNT2 (troponin T2, cardiac type): PMID 14745153, 17587482
- AQP2 (aquaporin 2): PMID 12145768
- RHOJ (ras homolog family member J): PMID 21037199
- TNF (tumor necrosis factor): PMID 10716473
- PARP1 (poly(ADP-ribose) polymerase 1): PMID 20561897
- MYOT (myotilin): PMID 15111675
- AKT1 (AKT serine/threonine kinase 1): PMID 24448315
- AVP (arginine vasopressin): PMID 12145768
- PSEN1 (presenilin 1): PMID 29068127
- TLR2 (toll like receptor 2): PMID 15505089
- MYBPC3 (myosin binding protein C3): PMID 19151713
- AVPR2 (arginine vasopressin receptor 2): PMID 12145768
- CBR1 (carbonyl reductase 1): PMID 11016643
- MAPT (microtubule associated protein tau): PMID 29068127
- TXNRD3 (thioredoxin reductase 3): PMID 36421005
- MAP3K5 (mitogen-activated protein kinase kinase kinase 5): PMID 18342293
- IL1A (interleukin 1 alpha): PMID 7979221
- POMC (proopiomelanocortin): PMID 6143199
- ABCB1A: PMID 33171190
- PTGS2 (prostaglandin-endoperoxide synthase 2): PMID 11978490
- LDHA (lactate dehydrogenase A): PMID 15231041

Therapeutic target genes (22):
- ACE2 (angiotensin converting enzyme 2): PMID 28445944
- ADCYAP1 (adenylate cyclase activating polypeptide 1): PMID 20378996
- ADORA2A (adenosine A2a receptor): PMID 20363887
- ATF3 (activating transcription factor 3): PMID 25136830
- CAT (catalase): PMID 11800590
- DMD (dystrophin): PMID 17440445, 18340010, 20675662
- EPO (erythropoietin): PMID 16449733, 16731534, 17924179, 17928571
- GRK2 (G protein-coupled receptor kinase 2): PMID 17008600
- HGF (hepatocyte growth factor): PMID 16109756, 18083897
- HSPD1 (heat shock protein family D (Hsp60) member 1): PMID 12967636
- HSPE1 (heat shock protein family E (Hsp10) member 1): PMID 12967636
- KL (klotho): PMID 40521670
- MAPK1 (mitogen-activated protein kinase 1): PMID 10620750
- MAPK11 (mitogen-activated protein kinase 11): PMID 10620750
- MAPK3 (mitogen-activated protein kinase 3): PMID 10620750
- SOD2 (superoxide dismutase 2): PMID 23536361
- STAT3 (signal transducer and activator of transcription 3): PMID 10618415, 24448315
- THPO (thrombopoietin): PMID 16651473
- TP53 (tumor protein p53): PMID 31618665
- TRIM63 (tripartite motif containing 63): PMID 19168726
- TXN (thioredoxin): PMID 12221060
- YWHAH (tyrosine 3-monooxygenase/tryptophan 5-monooxygenase activation protein eta): PMID 18342293

Disease: Cardiomyopathies
Identifier: MESH:D009202
